respiratory chain complex
Mus musculus, Gene Ontology annotations

Any protein complex that is part of a respiratory chain.

Identifier: GO:0098803
Synonyms: respirasome
Parent terms: is a protein-containing complex
Child terms with annotated genes: proton-transporting ATP synthase complex (20); respiratory chain complex I (47); respiratory chain complex II (succinate dehydrogenase) (4); respiratory chain complex III (10); respiratory chain complex IV (22)
Aspect: cellular component
Evidence codes: IBA biological aspect of ancestor; IEA electronic annotation; ISO sequence orthology; ISS sequence or structural similarity

Genes annotated directly (5):
- Cox7a1 (cytochrome c oxidase subunit 7A1): part of, IBA; IEA
- Cox7a2l (cytochrome c oxidase subunit 7A2 like): part of, IEA
- Cox7a2 (cytochrome c oxidase subunit 7A2): part of, IBA; IEA
- Stmp1 (short transmembrane mitochondrial protein 1): part of, IBA
- Ndufa13 (NADH:ubiquinone oxidoreductase subunit A13): located in, ISS; IEA | part of, ISO

Further genes annotated to more specific terms (98):
- Atg5lrt (ATP synthase, H+ transporting, mitochondrial F0 complex, subunit G, retrotransposed)
- Atp5f1a (ATP synthase F1 subunit alpha)
- Atp5f1b (ATP synthase F1 subunit beta)
- Atp5f1c (ATP synthase F1 subunit gamma)
- Atp5f1d (ATP synthase F1 subunit delta)
- Atp5f1e (ATP synthase F1 subunit epsilon)
- Atp5mc1 (ATP synthase membrane subunit c locus 1)
- Atp5mc2 (ATP synthase membrane subunit c locus 2)
- Atp5mc3 (ATP synthase membrane subunit c locus 3)
- Atp5me (ATP synthase membrane subunit e)
- Atp5mf (ATP synthase membrane subunit f)
- Atp5mg (ATP synthase membrane subunit g)
- Atp5mj (ATP synthase membrane subunit j)
- Atp5mk (ATP synthase membrane subunit k)
- Atp5pb (ATP synthase peripheral stalk-membrane subunit b)
- Atp5pd (ATP synthase peripheral stalk subunit d)
- Atp5pf (ATP synthase peripheral stalk subunit F6)
- Atp5po (ATP synthase peripheral stalk subunit OSCP)
- Cox4i1 (cytochrome c oxidase subunit 4I1)
- Cox4i2 (cytochrome c oxidase subunit 4I2)
- Cox5a (cytochrome c oxidase subunit 5A)
- Cox5b (cytochrome c oxidase subunit 5B)
- Cox6a1 (cytochrome c oxidase subunit 6A1)
- Cox6a2 (cytochrome c oxidase subunit 6A2)
- Cox6b1 (cytochrome c oxidase, subunit 6B1)
- Cox6b2 (cytochrome c oxidase subunit 6B2)
- Cox6c (cytochrome c oxidase subunit 6C)
- Cox7b (cytochrome c oxidase subunit 7B)
- Cox7b2 (cytochrome c oxidase subunit 7B2)
- Cox7c (cytochrome c oxidase subunit 7C)
- Cox8a (cytochrome c oxidase subunit 8A)
- Cox8b (cytochrome c oxidase subunit 8B)
- Cox8c (cytochrome c oxidase subunit 8C)
- Coxfa4 (cytochrome c oxidase associated subunit FA4)
- Cyc1 (cytochrome c-1)
- mt-Atp6 (ATP synthase 6, mitochondrial)
- mt-Atp8 (ATP synthase 8, mitochondrial)
- mt-Co1 (cytochrome c oxidase I, mitochondrial)
- mt-Co2 (cytochrome c oxidase II, mitochondrial)
- mt-Co3 (cytochrome c oxidase III, mitochondrial)
- mt-Cytb (cytochrome b, mitochondrial)
- mt-Nd1 (NADH dehydrogenase 1, mitochondrial)
- mt-Nd2 (NADH dehydrogenase 2, mitochondrial)
- mt-Nd3 (NADH dehydrogenase 3, mitochondrial)
- mt-Nd4 (NADH dehydrogenase 4, mitochondrial)
- mt-Nd4l (NADH dehydrogenase 4L, mitochondrial)
- mt-Nd5 (NADH dehydrogenase 5, mitochondrial)
- mt-Nd6 (NADH dehydrogenase 6, mitochondrial)
- Ndufa1 (NADH:ubiquinone oxidoreductase subunit A1)
- Ndufa10 (NADH:ubiquinone oxidoreductase subunit A10)
- Ndufa11 (NADH:ubiquinone oxidoreductase subunit A11)
- Ndufa12 (NADH:ubiquinone oxidoreductase subunit A12)
- Ndufa2 (NADH:ubiquinone oxidoreductase subunit A2)
- Ndufa3 (NADH:ubiquinone oxidoreductase subunit A3)
- Ndufa5 (NADH:ubiquinone oxidoreductase subunit A5)
- Ndufa6 (NADH:ubiquinone oxidoreductase subunit A6)
- Ndufa7 (NADH:ubiquinone oxidoreductase subunit A7)
- Ndufa8 (NADH:ubiquinone oxidoreductase subunit A8)
- Ndufa9 (NADH:ubiquinone oxidoreductase subunit A9)
- Ndufab1 (NADH:ubiquinone oxidoreductase subunit AB1)
- Ndufaf2 (NADH:ubiquinone oxidoreductase complex assembly factor 2)
- Ndufb1 (NADH:ubiquinone oxidoreductase subunit B1)
- Ndufb10 (NADH:ubiquinone oxidoreductase subunit B10)
- Ndufb11 (NADH:ubiquinone oxidoreductase subunit B11)
- Ndufb11b (NADH:ubiquinone oxidoreductase subunit B11B)
- Ndufb2 (NADH:ubiquinone oxidoreductase subunit B2)
- Ndufb3 (NADH:ubiquinone oxidoreductase subunit B3)
- Ndufb4 (NADH:ubiquinone oxidoreductase subunit B4)
- Ndufb5 (NADH:ubiquinone oxidoreductase subunit B5)
- Ndufb6 (NADH:ubiquinone oxidoreductase subunit B6)
- Ndufb7 (NADH:ubiquinone oxidoreductase subunit B7)
- Ndufb8 (NADH:ubiquinone oxidoreductase subunit B8)
- Ndufb9 (NADH:ubiquinone oxidoreductase subunit B9)
- Ndufc1 (NADH:ubiquinone oxidoreductase subunit C1)
- Ndufc2 (NADH:ubiquinone oxidoreductase subunit C2)
- Ndufs1 (NADH:ubiquinone oxidoreductase core subunit S1)
- Ndufs2 (NADH:ubiquinone oxidoreductase core subunit S2)
- Ndufs3 (NADH:ubiquinone oxidoreductase core subunit S3)
- Ndufs4 (NADH:ubiquinone oxidoreductase core subunit S4)
- Ndufs5 (NADH:ubiquinone oxidoreductase core subunit S5)
- Ndufs6 (NADH:ubiquinone oxidoreductase core subunit S6)
- Ndufs7 (NADH:ubiquinone oxidoreductase core subunit S7)
- Ndufs8 (NADH:ubiquinone oxidoreductase core subunit S8)
- Ndufv1 (NADH:ubiquinone oxidoreductase core subunit V1)
- Ndufv2 (NADH:ubiquinone oxidoreductase core subunit V2)
- Ndufv3 (NADH:ubiquinone oxidoreductase core subunit V3)
- Sdha (succinate dehydrogenase complex, subunit A, flavoprotein (Fp))
- Sdhb (succinate dehydrogenase complex, subunit B, iron sulfur (Ip))
- Sdhc (succinate dehydrogenase complex, subunit C, integral membrane protein)
- Sdhd (succinate dehydrogenase complex, subunit D, integral membrane protein)
- Uqcr10 (ubiquinol-cytochrome c reductase, complex III subunit X)
- Uqcr11 (ubiquinol-cytochrome c reductase, complex III subunit XI)
- Uqcrb (ubiquinol-cytochrome c reductase binding protein)
- Uqcrc1 (ubiquinol-cytochrome c reductase core protein 1)
- Uqcrc2 (ubiquinol cytochrome c reductase core protein 2)
- Uqcrfs1 (ubiquinol-cytochrome c reductase, Rieske iron-sulfur polypeptide 1)
- Uqcrh (ubiquinol-cytochrome c reductase hinge protein)
- Uqcrq (ubiquinol-cytochrome c reductase, complex III subunit VII)
